Organism: Homo sapiens
Source: Harmonizome dataset GeneRIF Biological Term Annotations
Set type: biological term
Association: gene-biological term associations from literature-supported statements describing functions of genes
Measurement: association by literature curation

Genes (29):
SNCA, CPA6, IL1B, VWA1, CNR1, SLC9A1, ATXN10, SUCLG1, CDH1, COL16A1, PEX13, CRYAB, CDKN1A, EP300, SLC9B2, IL6, BBS9, FMR1, MAP1LC3A, JAK2, ATP13A4, NFKBIB, FXN, ZFHX3, DST,
ATXN2, BCL2L12, POLK, COL27A1

Gene set: interrupted
